Compound: CLORAZEPATE DIPOTASSIUM
Species: Homo sapiens
Database: DGIdb

Targets (16):
- GABRA1 (gamma-aminobutyric acid type A receptor subunit alpha1): positive modulator; ChEMBL
- GABRA2 (gamma-aminobutyric acid type A receptor subunit alpha2): positive modulator; ChEMBL
- GABRA3 (gamma-aminobutyric acid type A receptor subunit alpha3): positive modulator; ChEMBL
- GABRA4 (gamma-aminobutyric acid type A receptor subunit alpha4): positive modulator; ChEMBL
- GABRA5 (gamma-aminobutyric acid type A receptor subunit alpha5): positive modulator; ChEMBL
- GABRA6 (gamma-aminobutyric acid type A receptor subunit alpha6): positive modulator; ChEMBL
- GABRB1 (gamma-aminobutyric acid type A receptor subunit beta1): positive modulator; ChEMBL
- GABRB2 (gamma-aminobutyric acid type A receptor subunit beta2): positive modulator; ChEMBL
- GABRB3 (gamma-aminobutyric acid type A receptor subunit beta3): positive modulator; ChEMBL
- GABRD (gamma-aminobutyric acid type A receptor subunit delta): positive modulator; ChEMBL
- GABRE (gamma-aminobutyric acid type A receptor subunit epsilon): positive modulator; ChEMBL
- GABRG1 (gamma-aminobutyric acid type A receptor subunit gamma1): positive modulator; ChEMBL
- GABRG2 (gamma-aminobutyric acid type A receptor subunit gamma2): positive modulator; ChEMBL
- GABRG3 (gamma-aminobutyric acid type A receptor subunit gamma3): positive modulator; ChEMBL
- GABRP (gamma-aminobutyric acid type A receptor subunit pi): positive modulator; ChEMBL
- GABRQ (gamma-aminobutyric acid type A receptor subunit theta): positive modulator; ChEMBL
